microRNA set: PSMC2
Species: Homo sapiens
Database: miEAA, miRTarBase mature

microRNAs (8):
- hsa-miR-599
- hsa-miR-484
- hsa-miR-3161
- hsa-miR-194-3p
- hsa-miR-5693
- hsa-miR-16-5p
- hsa-miR-670-3p
- hsa-miR-141-5p
